Organism: Homo sapiens
Source: Rat Genome Database disease ontology annotations
Further genes annotated only to more specific terms: 5513
Evidence codes: EXP inferred from experiment; IAGP association of genotype and phenotype; IDA direct assay; IEP expression pattern; IMP mutant phenotype; ISO sequence orthology

Genes annotated directly (66):
- ABO (ABO, alpha 1-3-N-acetylgalactosaminyltransferase and alpha 1-3-galactosyltransferase): susceptibility, IAGP PMID:18426641
- ACE (angiotensin I converting enzyme): disease progression, IAGP PMID:12781647
- ACSL6 (acyl-CoA synthetase long chain family member 6): IAGP PMID:10502316
- AKR1C3 (aldo-keto reductase family 1 member C3): IAGP PMID:18339682
- ALB (albumin): disease progression, IEP PMID:24182818
- AQP9 (aquaporin 9): EXP from CTD PMID:15336539
- AR (androgen receptor): EXP from CTD PMID:19235587
- ATM (ATM serine/threonine kinase): ISO PMID:28007901
- BAD (BCL2 associated agonist of cell death): EXP from CTD PMID:12970779
- BAP1 (BRCA1 associated deubiquitinase 1): EXP from CTD PMID:25231345
- BCR (BCR activator of RhoGEF and GTPase): IMP PMID:11313935
- BIRC2 (baculoviral IAP repeat containing 2): EXP from CTD PMID:12970779
- BIRC3 (baculoviral IAP repeat containing 3): EXP from CTD PMID:12970779
- BRAF (B-Raf proto-oncogene, serine/threonine kinase): IAGP from ClinVar PMID:16474404
- CCND1 (cyclin D1): EXP from CTD PMID:10602166
- CD28 (CD28 molecule): IEP PMID:19075187
- CDKN2A (cyclin dependent kinase inhibitor 2A): IDA PMID:8631003
- CFLAR (CASP8 and FADD like apoptosis regulator): EXP from CTD PMID:12970779
- DAXX (death domain associated protein): IEP PMID:17306074
- DDIT4 (DNA damage inducible transcript 4): EXP from CTD PMID:17379067
- ERG (ETS transcription factor ERG): EXP from CTD PMID:19108891
- ESR1 (estrogen receptor 1): EXP from CTD PMID:18808365
- ETV6 (ETS variant transcription factor 6): IAGP PMID:9326218
- FADD (Fas associated via death domain): IAGP PMID:22244917
- FGF1 (fibroblast growth factor 1): EXP from CTD PMID:17219402
- FGFR4 (fibroblast growth factor receptor 4): IAGP from ClinVar PMID:25741868
- FOXM1 (forkhead box M1): EXP from CTD PMID:19436953
- GFI1 (growth factor independent 1 transcriptional repressor): IEP PMID:20723283
- GPX1 (glutathione peroxidase 1): IDA PMID:17205986
- GSTM1 (glutathione S-transferase mu 1): EXP from CTD PMID:14694614
- GSTO1 (glutathione S-transferase omega 1): EXP from CTD PMID:22293942
- HP (haptoglobin): EXP from CTD PMID:16597321
- IL2 (interleukin 2): EXP from CTD PMID:17500047
- IRF4 (interferon regulatory factor 4): disease progression, IEP PMID:23977280
- JAK2 (Janus kinase 2): EXP from CTD PMID:19636672; IAGP PMID:9326218
- KMT2A (lysine methyltransferase 2A): EXP from CTD PMID:11731795
- KMT2C (lysine methyltransferase 2C): IAGP from ClinVar PMID:27993330
- KMT2E (lysine methyltransferase 2E (inactive)): EXP from CTD PMID:18818388
- LINC00977 (long independently transcribed non-coding RNA 977): EXP from CTD PMID:26752646
- MGMT (O-6-methylguanine-DNA methyltransferase): EXP from CTD PMID:16412662
- MSH6 (mutS homolog 6): IAGP from ClinVar PMID:21056691
- MYO15A (myosin XVA): IAGP from ClinVar
- NAT2 (N-acetyltransferase 2): susceptibility, IAGP PMID:20884738
- NCOA3 (nuclear receptor coactivator 3): EXP from CTD PMID:19365708
- NQO1 (NAD(P)H quinone dehydrogenase 1): IAGP PMID:11222389
- NRAS (NRAS proto-oncogene, GTPase): onset, ISO PMID:27109513
- PDGFRA (platelet derived growth factor receptor alpha): IMP PMID:21224473
- PLK1 (polo like kinase 1): EXP from CTD PMID:26008977
- PMS1 (PMS1 homolog 1, mismatch repair system component): IAGP from ClinVar PMID:27993330
- PPP1R13L (protein phosphatase 1 regulatory subunit 13 like): EXP from CTD PMID:19299014
- PRAME (PRAME nuclear receptor transcriptional regulator): EXP from CTD PMID:16179254
- PRKCZ (protein kinase C zeta): EXP from CTD PMID:12970779
- PTEN (phosphatase and tensin homolog): EXP from CTD PMID:12970779
- PTPN11 (protein tyrosine phosphatase non-receptor type 11): EXP from CTD PMID:15273746; IAGP from ClinVar PMID:11992261
- RUNX1 (RUNX family transcription factor 1): IAGP from ClinVar PMID:35101336
- SBDS (SBDS ribosome maturation factor): IAGP from ClinVar PMID:12496757
- SETD2 (SET domain containing 2, histone lysine methyltransferase): EXP from CTD PMID:24509477
- SMPD3 (sphingomyelin phosphodiesterase 3): EXP from CTD PMID:18283525
- SPHK1 (sphingosine kinase 1): EXP from CTD PMID:18283525
- SYNCRIP (synaptotagmin binding cytoplasmic RNA interacting protein): EXP from CTD PMID:28436985
- TFPI (tissue factor pathway inhibitor): treatment, IEP PMID:12206017; IEP PMID:18549615
- TNFSF10 (TNF superfamily member 10): EXP from CTD PMID:17204177
- TOP2A (DNA topoisomerase II alpha): EXP from CTD PMID:15833037
- TP53 (tumor protein p53): IAGP from ClinVar PMID:12826609 | disease progression, IEP PMID:26524016
- WT1 (WT1 transcription factor): EXP from CTD PMID:14961577
- ZFPM1 (zinc finger protein, FOG family member 1): IAGP from ClinVar PMID:27993330

Shown not to apply (3):
- GSTT1 (glutathione S-transferase theta 1)
- NAT2 : no association, IAGP PMID:10383893
- NQO1 : no association, IAGP PMID:15382274

Disease: leukemia
A cancer that affects the blood or bone marrow characterized by an abnormal proliferation of blood cells.
Identifier: DOID:1240
Synonyms: leucocythaemia; leucocythaemias; leucocythemia; leucocythemias; leukemias
Parent terms: is a hematologic cancer; is a Neoplasms by Histologic Type
Child terms with annotated genes: chronic leukemia (11); lymphoid leukemia (907); childhood leukemia (6); myeloid leukemia (5142); polycythemia vera (11); Experimental Leukemia (9); Eosinophilic Leukemia (2)
